Transcription factor: NR1D1 (nuclear receptor subfamily 1 group D member 1)
Species: Homo sapiens
Database: ChEA3 tissue library, prostate
Content: genes co-expressed with the factor in samples of this tissue

Co-expressed genes (300):
KRT23 TACSTD2 MYZAP DUOXA1 VGLL1 RP11-314N13.10 WFDC2 SGPP2 SMAD3 GABRR2 EPHX3 DUOX2 ELF3 KLF5 GRB7 B4GALNT3 SDCBP2 ZNF750 PTPRH CXCL17 CEACAM5 CEACAM1 MAP3K8 MYO5B TTC9
CEACAM6 FOXQ1 SMCO2 CLCA4 NECTIN4 ETS2 KRT17P1 PPP4R4 CXCL16 GRHL3 DEFB1 TMPRSS4 GALNT5 RNASE7 KRTAP3-1 FA2H TJP2 IRAK2 NCCRP1 GPRC5A MXD1 DUSP5 TICAM1 GRHL1 DHRS9
OVOL1 NEURL3 DEDD2 ZBTB7C KRT17P2 GCOM1 FOXI2 AC069513.1 GARIN4 PIK3IP1 KPNA7 TNFAIP3 GAREM1 APOL1 GADD45A HCG4B SCGB1A1 SLC20A2 MACC1 IER5 B3GNT3 SERPINB3 IFNGR2 EGR4 GPX2
INPP1 ABI1 SLC25A28 CLDN4 RAPGEFL1 PIM1 ARRDC2 CLDN1 APOBEC3A PSTPIP2 RHCG TGM5 ADM HAPLN3 KRT4 HLA-G PPP1R15A TNFRSF21 MUC20 CYP4F11 BMP2 EDN1 ANXA1 IFFO2 HCAR3
B3GNT8 KRT13 ELF1 LAYN C3orf52 AKIRIN2 DTX4 MUC4 PRSS22 ADGRF4 ADGRF1 RIPK4 MUC20P1 AKR1C1 KRT16P3 CD55 DUOXA2 NAV2 PRDM1 CYP24A1 TMPRSS11D SMURF1 KRT78 ITGA2 HBEGF
RAB11FIP1 CLCF1 RP13-104F24.3 MAST4 LGALS3 UBD CD40 CAPN14 PDLIM4 SCGB3A1 CD59 NFKBIA LCN2 RNF39 SERTAD2 CH17-431G21.1 KCNK1 IL7 SQOR TPSP2 CASP1P2 GNA15 KLF4 LRRC8A HSPA6
AC011513.3 HCG4P11 RGCC AC015688.3 GTF2IRD1 ASS1 RHOV IL15RA DAPP1 AQP3 MMP7 CEACAM7 TNFAIP2 SLC14A1 PISD NTN4 GCSAM RASSF5 TRIM29 SQSTM1 PPARD IRF2 KLK10 EPS8L1 SOX7
ZSWIM6 TIAM1 GJB4 TRIM31 IL20 MPZL2 N4BP1 CYP2A6 ALOX12 RNF183 HIVEP2 BACH2 MET LOXL4 ELK3 ETV6 DENND2C BTG3 DSG4 MALL OR2I1 PGLYRP3 ELF4 FHIP1A CSF3
LYPD3 PPTC7 TTLL8 RIOK3 HCG4P3 TMBIM1 GABRP AMPD3 TMPRSS11A FBXW10B KRT15 ITGB8 NFKB1 HMOX1 CYP4F12 RP11-927P21.5 SPNS2 OTUD4 RARRES1 CCL2 CRYBG2 CWC25 ANKRD22 PADI1 CYP2B7P
TSPAN3 SPRR3 SESTD1 GCLM AKR1C2 LURAP1L RUNX2 DUOX1 TTLL4 SMIM5 ZNF165 TMEM92 ZDHHC13 AC234582.2 TRAF1 SNX9 PLAAT2 AMN PPL OSER1 LIPM SULT2B1 WHAMM GBP2 GLRXP3
TRPV4 CYP2AB1P LYN ABTB2 GDPD3 STAT5A IST1 LMO7 FOXN1 EVX2 LIPH RP11-432N13.2 MUC21 TMEM238L SACK1B RP11-640B6.1 OXSR1 NOS2 IL1R2 CBLC PTGS2 SERPINB1 GATA3 UBALD2 GSDMC
RAET1L TRIP10 PGCKA1 TRAF3IP2 PMAIP1 VILL CXCL8 SBSN LMO2 KCND1 SRPX2 ATP2B4 PLEKHG6 CDKN2B TGIF1 PLAUR CAPN8 TNIP1 HCAR2 RELA IFNGR1 RELB ECM1 KRT12 CH17-258A22.4
